Gene set: ca12
Organism: Homo sapiens
Source: Harmonizome dataset GeneRIF Biological Term Annotations
Set type: biological term
Association: gene-biological term associations from literature-supported statements describing functions of genes
Measurement: association by literature curation
carbonic anhydrase XII. Carbonic anhydrases (CAs) are a large family of zinc metalloenzymes that catalyze the reversible hydration of carbon dioxide. They participate in a variety of biological processes, including respiration, calcification, acid-base balance, bone resorption, and the formation of aqueous humor, cerebrospinal fluid, saliva, and gastric acid. This gene product is a type I membrane protein that is highly expressed in normal tissues, such as kidney, colon and pancreas, and has been found to be overexpressed in 10% of clear cell renal carcinomas. Three transcript variants encoding different isoforms have been identified for this gene. [provided by RefSeq, Jun 2014] (NCBI Entrez Gene Database, 771)

Genes (7):
CA2, CA12, IFNG, FOXA1, TFF3, ESR1, TFF1
